Organism: Homo sapiens
Source: Harmonizome dataset GAD Gene-Disease Associations
Set type: disease
Association: gene-disease associations curated from genetic association studies
Measurement: genetic association by data aggregation from genome-wide association and other genetic association studies

Genes (16):
- HLA-C (major histocompatibility complex, class I, C)
- HLA-DQA1 (major histocompatibility complex, class II, DQ alpha 1)
- KIR2DL1 (killer cell immunoglobulin like receptor, two Ig domains and long cytoplasmic tail 1)
- KIR2DL2 (killer cell immunoglobulin like receptor, two Ig domains and long cytoplasmic tail 2)
- KIR2DL3 (killer cell immunoglobulin like receptor, two Ig domains and long cytoplasmic tail 3)
- KIR2DL4 (killer cell immunoglobulin like receptor, two Ig domains and long cytoplasmic tail 4)
- KIR2DL5A (killer cell immunoglobulin like receptor, two Ig domains and long cytoplasmic tail 5A)
- KIR2DS1 (killer cell immunoglobulin like receptor, two Ig domains and short cytoplasmic tail 1)
- KIR2DS2 (killer cell immunoglobulin like receptor, two Ig domains and short cytoplasmic tail 2)
- KIR2DS3 (killer cell immunoglobulin like receptor, two Ig domains and short cytoplasmic tail 3)
- KIR2DS4 (killer cell immunoglobulin like receptor, two Ig domains and short cytoplasmic tail 4 (gene/pseudogene))
- KIR2DS5 (killer cell immunoglobulin like receptor, two Ig domains and short cytoplasmic tail 5)
- KIR3DL1 (killer cell immunoglobulin like receptor, three Ig domains and long cytoplasmic tail 1)
- KIR3DL2 (killer cell immunoglobulin like receptor, three Ig domains and long cytoplasmic tail 2)
- KIR3DL3 (killer cell immunoglobulin like receptor, three Ig domains and long cytoplasmic tail 3)
- KIR3DS1 (killer cell immunoglobulin like receptor, three Ig domains and short cytoplasmic tail 1)

Set: abortion, habitual; abortion, spontaneous; autoimmune diseases
disease cluster belonging to disease group reproduction (Genetic Association Database)
